microRNA set: positive regulation of proteasomal protein catabolic process
Species: Mus musculus
Database: miEAA, miRPathDB GO Biological process mature

microRNAs (2):
mmu-miR-1960, mmu-miR-682
